map-kinase-kinase-kinases
Homo sapiens, Harmonizome dataset Phosphosite Textmining Biological Term Annotations

Set type: biological term
Association: protein-biological term associations by occurrence of biological term in abstracts of publications describing phosphosite on protein
Measurement: association by text-mining

Genes (104):
- ADAM17 (ADAM metallopeptidase domain 17)
- AKT1 (AKT serine/threonine kinase 1)
- ARAF (A-Raf proto-oncogene, serine/threonine kinase)
- ATM (ATM serine/threonine kinase)
- BAD (BCL2 associated agonist of cell death)
- BCL10 (BCL10 immune signaling adaptor)
- BCL2 (BCL2 apoptosis regulator)
- BCL2L11 (BCL2 like 11)
- BMF (Bcl2 modifying factor)
- BMPR1A (bone morphogenetic protein receptor type 1A)
- BRAF (B-Raf proto-oncogene, serine/threonine kinase)
- CDK1 (cyclin dependent kinase 1)
- CEBPB (CCAAT enhancer binding protein beta)
- CHUK (component of inhibitor of nuclear factor kappa B kinase complex)
- CTTN (cortactin)
- DAPK3 (death associated protein kinase 3)
- DAXX (death domain associated protein)
- DCP1A (decapping mRNA 1A)
- DYRK2 (dual specificity tyrosine phosphorylation regulated kinase 2)
- EGFR (epidermal growth factor receptor)
- ELK1 (ETS transcription factor ELK1)
- EPHB1 (EPH receptor B1)
- ERBB2 (erb-b2 receptor tyrosine kinase 2)
- FADD (Fas associated via death domain)
- FOXO1 (forkhead box O1)
- GATA1 (GATA binding protein 1)
- GATA4 (GATA binding protein 4)
- GLI2 (GLI family zinc finger 2)
- GNAZ (G protein subunit alpha z)
- GRK2 (G protein-coupled receptor kinase 2)
- GSK3B (glycogen synthase kinase 3 beta)
- H3C1 (H3 clustered histone 1)
- HRAS (HRas proto-oncogene, GTPase)
- IKBKB (inhibitor of nuclear factor kappa B kinase subunit beta)
- IKBKG (inhibitor of nuclear factor kappa B kinase regulatory subunit gamma)
- IP6K2 (inositol hexakisphosphate kinase 2)
- JUN (Jun proto-oncogene, AP-1 transcription factor subunit)
- KRT18 (keratin 18)
- KRT8 (keratin 8)
- LEF1 (lymphoid enhancer binding factor 1)
- MAP2K1 (mitogen-activated protein kinase kinase 1)
- MAP2K2 (mitogen-activated protein kinase kinase 2)
- MAP2K3 (mitogen-activated protein kinase kinase 3)
- MAP2K4 (mitogen-activated protein kinase kinase 4)
- MAP3K11 (mitogen-activated protein kinase kinase kinase 11)
- MAP3K14 (mitogen-activated protein kinase kinase kinase 14)
- MAP3K3 (mitogen-activated protein kinase kinase kinase 3)
- MAP3K5 (mitogen-activated protein kinase kinase kinase 5)
- MAP3K6 (mitogen-activated protein kinase kinase kinase 6)
- MAP3K7 (mitogen-activated protein kinase kinase kinase 7)
- MAP3K8 (mitogen-activated protein kinase kinase kinase 8)
- MAP3K9 (mitogen-activated protein kinase kinase kinase 9)
- MAPK1 (mitogen-activated protein kinase 1)
- MAPK10 (mitogen-activated protein kinase 10)
- MAPK14 (mitogen-activated protein kinase 14)
- MAPK3 (mitogen-activated protein kinase 3)
- MAPK8 (mitogen-activated protein kinase 8)
- MAPK8IP1 (mitogen-activated protein kinase 8 interacting protein 1)
- MAPK8IP3 (mitogen-activated protein kinase 8 interacting protein 3)
- MAPK9 (mitogen-activated protein kinase 9)
- MAPT (microtubule associated protein tau)
- MARK2 (microtubule affinity regulating kinase 2)
- MDM2 (MDM2 proto-oncogene)
- MINK1 (misshapen like kinase 1)
- MME (membrane metalloendopeptidase)
- MYL9 (myosin light chain 9)
- NFKBIA (NFKB inhibitor alpha)
- NR2C1 (nuclear receptor subfamily 2 group C member 1)
- PAK1 (p21 (RAC1) activated kinase 1)
- PIN1 (peptidylprolyl cis/trans isomerase, NIMA-interacting 1)
- PLD2 (phospholipase D2)
- POLR2A (RNA polymerase II subunit A)
- PRKAA2 (protein kinase AMP-activated catalytic subunit alpha 2)
- RAC1 (Rac family small GTPase 1)
- RAF1 (Raf-1 proto-oncogene, serine/threonine kinase)
- RASSF1 (Ras association domain family member 1)
- RB1 (RB transcriptional corepressor 1)
- RCAN1 (regulator of calcineurin 1)
- RELA (RELA proto-oncogene, NF-kB subunit)
- RIPK4 (receptor interacting serine/threonine kinase 4)
- RPL13A (ribosomal protein L13a)
- RPS6 (ribosomal protein S6)
- RPS6KA1 (ribosomal protein S6 kinase A1)
- RPS6KA3 (ribosomal protein S6 kinase A3)
- RPS6KA5 (ribosomal protein S6 kinase A5)
- RPS6KB1 (ribosomal protein S6 kinase B1)
- RUNX2 (RUNX family transcription factor 2)
- SHC1 (SHC adaptor protein 1)
- STAT1 (signal transducer and activator of transcription 1)
- STAT3 (signal transducer and activator of transcription 3)
- STK11 (serine/threonine kinase 11)
- STK24 (serine/threonine kinase 24)
- STK4 (serine/threonine kinase 4)
- STRADA (STE20 related adaptor alpha)
- TAB1 (TGF-beta activated kinase 1 (MAP3K7) binding protein 1)
- TAB2 (TGF-beta activated kinase 1 (MAP3K7) binding protein 2)
- TAB3 (TGF-beta activated kinase 1 (MAP3K7) binding protein 3)
- TAOK1 (TAO kinase 1)
- TAOK2 (TAO kinase 2)
- TAOK3 (TAO kinase 3)
- TCF3 (transcription factor 3)
- TCF7L2 (transcription factor 7 like 2)
- TIAM1 (TIAM Rac1 associated GEF 1)
- TP53 (tumor protein p53)
